Organism: Homo sapiens
Source: DISEASES (Jensen lab), knowledge channel; confidence from 1 to 5

Genes annotated directly: confidence 5, MedlinePlus (7):
- HLA-B (major histocompatibility complex, class I, B)
- POLR3A (RNA polymerase III subunit A)
- POLR3C (RNA polymerase III subunit C)
- HLA-A (major histocompatibility complex, class I, A)
- STAT1 (signal transducer and activator of transcription 1)
- STAT3 (signal transducer and activator of transcription 3)
- IL10 (interleukin 10)

Term: herpes zoster
A viral infectious disease that results in infection located in nerve fiber, has material basis in Human herpesvirus 3 (Varicellovirus humanalpha3), which reactivates after appearing as chickenpox in childhood. The virus is transmitted by direct contact with the rash, which can develop into chickenpox in newly-infected individuals. The infection has symptom rash which is followed by blisters, has symptom headache, has symptom fever, has symptom malaise, has symptom itching, has symptom burning pain, and has symptom paresthesia.
Identifier: DOID:8536
Synonyms: herpes zona; shingles; zona; zoster
Parent terms: is a nervous system disease; is a Varicella Zoster infection
